PMC7824104 F2
Homo sapiens, Enrichr library PFOCR Pathways 2023

Study: PMC7824104
Set type: genes read from a pathway figure of a published paper
Resource: https://pfocr.wikipathways.org/

Genes (9):
AHR, CUL3, JUN, KEAP1, MAF, NFE2L2, RBX1, RBX1-PS, SKP1
